DNA polymerase III complex
Homo sapiens, Gene Ontology annotations

The DNA polymerase III holoenzyme is a complex that contains 10 different types of subunits. These subunits are organized into 3 functionally essential sub-assemblies: the pol III core, the beta sliding clamp processivity factor and the clamp-loading complex. The pol III core carries out the polymerase and the 3'-5' exonuclease proofreading activities. The polymerase is tethered to the template via the sliding clamp processivity factor. The clamp-loading complex assembles the beta processivity factor onto the primer template and plays a central role in the organization and communication at the replication fork.

Identifier: GO:0009360
Synonyms: DNA polymerase III holoenzyme complex
Parent terms: is a DNA polymerase complex
Aspect: cellular component
Evidence codes: IDA direct assay

Genes annotated directly (1):
- CRCP (CGRP receptor component): part of, IDA PMID:12482973
